Organism: Homo sapiens
Source: Harmonizome dataset GeneRIF Biological Term Annotations
Set type: biological term
Association: gene-biological term associations from literature-supported statements describing functions of genes
Measurement: association by literature curation

Genes (86):
- ABCB1 (ATP binding cassette subfamily B member 1)
- ACP1 (acid phosphatase 1)
- ADAM9 (ADAM metallopeptidase domain 9)
- ANKH (ANKH inorganic pyrophosphate transport regulator)
- APAF1 (apoptotic peptidase activating factor 1)
- APC (APC regulator of Wnt signaling pathway)
- APOE (apolipoprotein E)
- APP (amyloid beta precursor protein)
- ATP2A2 (ATPase sarcoplasmic/endoplasmic reticulum Ca2+ transporting 2)
- BCL2 (BCL2 apoptosis regulator)
- BIK (BCL2 interacting killer)
- BMI1 (BMI1 proto-oncogene, polycomb ring finger)
- BRCA1 (BRCA1 DNA repair associated)
- CD33 (CD33 molecule)
- CDH2 (cadherin 2)
- CDK5 (cyclin dependent kinase 5)
- CDKN2A (cyclin dependent kinase inhibitor 2A)
- CDKN2C (cyclin dependent kinase inhibitor 2C)
- CIP2A (cellular inhibitor of PP2A)
- CTNNBIP1 (catenin beta interacting protein 1)
- DDB1 (damage specific DNA binding protein 1)
- DDB2 (damage specific DNA binding protein 2)
- DDX1 (DEAD-box helicase 1)
- DRD3 (dopamine receptor D3)
- ESR1 (estrogen receptor 1)
- F9 (coagulation factor IX)
- FN1 (fibronectin 1)
- FOS (Fos proto-oncogene, AP-1 transcription factor subunit)
- GPSM1 (G protein signaling modulator 1)
- HDAC1 (histone deacetylase 1)
- HSPB1 (heat shock protein family B (small) member 1)
- HTR4 (5-hydroxytryptamine receptor 4)
- IGF1 (insulin like growth factor 1)
- IQGAP1 (IQ motif containing GTPase activating protein 1)
- JAK2 (Janus kinase 2)
- KLK3 (kallikrein related peptidase 3)
- LIMS1 (LIM zinc finger domain containing 1)
- MAPK9 (mitogen-activated protein kinase 9)
- MAPT (microtubule associated protein tau)
- MIR24-1 (microRNA 24-1)
- MYC (MYC proto-oncogene, bHLH transcription factor)
- NEDD8 (NEDD8 ubiquitin like modifier)
- OTUB1 (OTU deubiquitinase, ubiquitin aldehyde binding 1)
- P2RX7 (purinergic receptor P2X 7)
- P4HB (prolyl 4-hydroxylase subunit beta)
- PIK3R1 (phosphoinositide-3-kinase regulatory subunit 1)
- PIK3R2 (phosphoinositide-3-kinase regulatory subunit 2)
- PLK2 (polo like kinase 2)
- PMS2 (PMS1 homolog 2, mismatch repair system component)
- POU2F1 (POU class 2 homeobox 1)
- PRDM14 (PR/SET domain 14)
- PTEN (phosphatase and tensin homolog)
- PTGER3 (prostaglandin E receptor 3)
- PTGS2 (prostaglandin-endoperoxide synthase 2)
- PTPN11 (protein tyrosine phosphatase non-receptor type 11)
- PTPRC (protein tyrosine phosphatase receptor type C)
- RAN (RAN, member RAS oncogene family)
- RGS3 (regulator of G protein signaling 3)
- RPL11 (ribosomal protein L11)
- RPS6KA1 (ribosomal protein S6 kinase A1)
- RTN4R (reticulon 4 receptor)
- SDCBP (syndecan binding protein)
- SECISBP2 (SECIS binding protein 2)
- SEPHS1 (selenophosphate synthetase 1)
- SHC1 (SHC adaptor protein 1)
- SHH (sonic hedgehog signaling molecule)
- SIN3A (SIN3 transcription regulator family member A)
- SIRPA (signal regulatory protein alpha)
- SLC6A4 (solute carrier family 6 member 4)
- SNAPC2 (small nuclear RNA activating complex polypeptide 2)
- SOX9 (SRY-box transcription factor 9)
- SPAG5 (sperm associated antigen 5)
- SQSTM1 (sequestosome 1)
- SRC (SRC proto-oncogene, non-receptor tyrosine kinase)
- SRGAP2 (SLIT-ROBO Rho GTPase activating protein 2)
- TNFRSF13B (TNF receptor superfamily member 13B)
- TNFSF13 (TNF superfamily member 13)
- TNFSF13B (TNF superfamily member 13b)
- TNPO3 (transportin 3)
- TP53 (tumor protein p53)
- TP53BP1 (tumor protein p53 binding protein 1)
- UBE2D3 (ubiquitin conjugating enzyme E2 D3)
- UIMC1 (ubiquitin interaction motif containing 1)
- WNT9A (Wnt family member 9A)
- WT1 (WT1 transcription factor)
- YWHAE (tyrosine 3-monooxygenase/tryptophan 5-monooxygenase activation protein epsilon)

Gene list: wherein
